Organism: Homo sapiens
Source: Enrichr library Rummagene kinases
Set type: gene sets mined from supplementary tables of open-access papers
Resource: https://rummagene.com/

Genes (178):
ABL2, ACVR1, ACVR2A, ACVR2B, ACVRL1, AKT1, AKT2, ALK, AURKA, AXL, BMP2K, BMPR1B, BMPR2, BRAF, BUB1B-PAK6, CAMK1, CAMK2A, CAMK2B, CAMK2D, CAMKK2, CASK, CCNA2, CDC42BPB, CDK12, CDK2,
CDK5, CDK5R1, CDK6, CDK8, CDK9, CDKL1, CDKL3, CDKL5, CHEK1, CHEK2, CHUK, CLK1, CLK2, CLK3, CSF1R, CSK, CSNK1D, CSNK1G1, CSNK1G2, CSNK2A1, CSNK2A2, CSNK2A3, DAPK1, DAPK2, DAPK3,
DMPK, DYRK1A, DYRK3, EGFR, EPHA2, EPHA3, EPHA4, EPHB1, EPHB2, EPHB3, EPHB4, ERBB2, FES, FGFR1, FGFR2, FGFR3, FKBP1A, FKBP1C, FYN, GAK, GRK2, GRK5, GRK6, GSK3B, HASPIN,
HCK, IGF1R, IKBKB, IRAK1, IRAK4, ITK, JAK1, JAK2, JAK3, KDR, KIT, LCK, LIMK1, LYN, MAGI1, MAP3K14, MAP3K5, MAP3K8, MAPK1, MAPK10, MAPK12, MAPK14, MAPK3, MAPK7, MAPK8,
MAPK9, MAPKAPK2, MAPKAPK3, MELK, MET, MLST8, MTOR, MYLK4, PAK1, PAK3, PAK4, PAK6, PASK, PDPK1, PDPK2P, PHKG2, PI4KB, PIK3C3, PIK3CA, PIK3CD, PIK3CG, PIK3R1, PIM1, PIM2, PKIA,
PKN1, PKN2, PLK1, PLK2, PLK3, PLK4, PRKAB1, PRKACA, PRKAG1, PRKAR1A, PRKCA, PRKCB, PRKCH, PRKCI, PRKCQ, PRKG1, PRP4K, PTK2, RAB11A, RAF1, RASSF5, RET, RIOK1, RIPK2, RIPK4,
ROCK1, ROCK2, ROS1, RPS6KA3, RPS6KA5, RPS6KB1, SRC, SRPK1, SRPK2, STK16, STK17B, STK25, STK32A, SYK, TAB1, TBK1, TGFBR1, TLK2, TNIK, TNK2, TTK, TYK2, ULK1, VRK1, VRK2,
WEE1, WEE2, ZAP70

Set: PMC6576746-pcbi.1006619.s002.csv--GSK3B GSK3B
Study: PMC6576746
